Compound: PD224563
Species: Homo sapiens
Database: Probes & Drugs

Targets (9):
- ALDH1A1 (aldehyde dehydrogenase 1 family member A1): biochemical pActivity 4.55
- GAA (alpha glucosidase): biochemical pActivity 5.15
- KDM4E (lysine demethylase 4E): biochemical pActivity 4.45
- PPO1: biochemical pActivity 7.1
- PPO2: biochemical pActivity 7.1
- PPO3: biochemical pActivity 7.1
- PPO4: biochemical pActivity 7.1
- PSMB8 (proteasome 20S subunit beta 8): covalent; biochemical pActivity 4.77
- RORC (RAR related orphan receptor C): biochemical pActivity 4.55
